methylenetetrahydrofolate reductase [NAD(P)H] activity
Candida albicans SC5314, Gene Ontology annotations

Catalysis of the reaction: (6S)-5-methyl-5,6,7,8-tetrahydrofolate + NAD(P)+ = (6R)-5,10-methylene-5,6,7,8-tetrahydrofolate + NAD(P)H + H+.

Identifier: GO:0004489
Synonyms: 5,10-methylenetetrahydrofolate reductase (FADH) activity; 5,10-methylenetetrahydrofolate reductase (FADH2) activity
Parent terms: is a oxidoreductase activity, acting on the CH-NH group of donors, NAD or NADP as acceptor
Aspect: molecular function
Evidence codes: IBA biological aspect of ancestor

Genes annotated directly (2):
- CAALFM_C210460CA (methylenetetrahydrofolate reductase (NAD(P)H)): enables, IBA
- MET13 (methylenetetrahydrofolate reductase (NAD(P)H)): enables, IBA
